OCAPERIDONE
Homo sapiens, Probes & Drugs

Targets (7):
- DRD4 (dopamine receptor D4): biochemical pActivity 8.18
- HTR2A (5-hydroxytryptamine receptor 2A): modulator
- DRD2 (dopamine receptor D2): modulator; biochemical pActivity 9.7
- HTR1A (5-hydroxytryptamine receptor 1A): agonist; biochemical pActivity 8.0
- HTR1B (5-hydroxytryptamine receptor 1B): antagonist; biochemical pActivity 7.05
- DRD3 (dopamine receptor D3): biochemical pActivity 8.84
- HTR1D (5-hydroxytryptamine receptor 1D): antagonist; biochemical pActivity 8.75
